# GSK2126458

Organism: Homo sapiens
Source: DSigDB
Evidence: kinase inhibitor profiling, LINCS panel

Targets (18):
- PIK3C2B (phosphatidylinositol-4-phosphate 3-kinase catalytic subunit type 2 beta): 0.0% of control activity at 10uM
- PIK3CG (phosphatidylinositol-4,5-bisphosphate 3-kinase catalytic subunit gamma): 0.0% of control activity at 10uM
- PIP4K2C (phosphatidylinositol-5-phosphate 4-kinase type 2 gamma): 13.0% of control activity at 10uM
- MAPKAPK5 (MAPK activated protein kinase 5): 14.0% of control activity at 10uM
- PIK3C2G (phosphatidylinositol-4-phosphate 3-kinase catalytic subunit type 2 gamma): 4.4% of control activity at 10uM
- GAK (cyclin G associated kinase): 0.2% of control activity at 10uM
- PI4KB (phosphatidylinositol 4-kinase beta): 0.4% of control activity at 10uM
- PIK3CD (phosphatidylinositol-4,5-bisphosphate 3-kinase catalytic subunit delta): 3.3% of control activity at 10uM
- IRAK3 (interleukin 1 receptor associated kinase 3): 13.0% of control activity at 10uM
- PIK3CA (phosphatidylinositol-4,5-bisphosphate 3-kinase catalytic subunit alpha): 0.6% of control activity at 10uM; 0.0% of control activity at 10uM; 0.2% of control activity at 10uM; 5.6% of control activity at 10uM
- MTOR (mechanistic target of rapamycin kinase): 11.0% of control activity at 10uM
- STK16 (serine/threonine kinase 16): 3.4% of control activity at 10uM
- TTK (TTK protein kinase): 4.0% of control activity at 10uM
- PIK3CB (phosphatidylinositol-4,5-bisphosphate 3-kinase catalytic subunit beta): 9.2% of control activity at 10uM
- AAK1 (AP2 associated kinase 1): 13.0% of control activity at 10uM
- JAK1 (Janus kinase 1): 2.2% of control activity at 10uM
- MAP2K4 (mitogen-activated protein kinase kinase 4): 5.9% of control activity at 10uM
- CDK19 (cyclin dependent kinase 19): 12.0% of control activity at 10uM
